TAL1 (Homo sapiens): relations recorded in MSigDB transcription factor motif sets

TAL1 controls expression of ABCD2; ABHD16A; ACLY; ACVR1; ACY3; ADGRL2; AFF3; ALDH1A1; AMPH; ANGPTL1; AP3S1; APOBEC4; ARHGAP22; ARHGAP44; ARHGEF2; ARHGEF38; ARL4A; ARPC1A; ARRDC3; ARSG; ASB2; ASB4; ATG12; ATOH7; ATP13A1.
TAL1 controls expression of ATP8A1; B3GALT2; BANF2; BARHL2; BCL11B; BCL6B; BEX2; BHLHE22; BIN3-IT1; BRD4; BRME1; BRPF1; C12orf54; C1QA; C1QTNF4; C2CD5; C7orf33; CADM2; CBFA2T3; CCDC125; CCDC26; CD79B; CD81; CDC42EP4; CDH2.
TAL1 controls expression of CDH23; CDH6; CDIN1; CDK19; CDK6; CELA3A; CELA3B; CELF1; CEP41; CHAT; CHRNG; CHST13; CHST9; CLNK; CLVS1; CPE; CPNE1; CTDNEP1; CTLA4; DAPK1; DARS1; DCHS2; DCX; DDAH1; DDAH2.
TAL1 controls expression of DDIT3; DLL4; DMC1; DMD; DNAH9; DTX2; DUSP10; E2F7; EFS; EHD4; EIF3A; ELAVL4; ELF4; ELL2; ELMO1; ELP5; ENDOU; EPB41L4B; EPHB2; EXOC6; EYA3; FAP; FBRS; FBXO16; FBXO36.
TAL1 controls expression of FBXW11; FGD4; FGF10; FGF13; FGF7; FGF9; FHL3; FIBCD1; FKRP; FLNC; FMNL3; FNDC3A; FOSB; FOXB1; FOXO4; FOXP1; FOXP2; FRMD6; GABARAPL2; GABRA6; GFI1; GFRA1; GFRA3; GIGYF2; GJB2.
TAL1 controls expression of GK; GLDN; GNAI2; GNAS; GPD1; GPR173; GPX1; GRID2; GRM8; GTDC1; GTF2A1L; HAAO; HCK; HCN4; HECTD1; HES6; HEXIM2; HID1; HIVEP3; HNF1B; HOMEZ; HOXA1; HOXA11; HOXA7; HOXB6.
TAL1 controls expression of HOXC12; HRH3; HRK; HSD11B1; HSPB6; HTR2C; HTR7; IKZF2; INHBE; INMT; ITGA8; ITGBL1; JADE1; KCNIP2; KCNJ2; KCNQ1DN; KCTD15; KDM4C; KERA; KIF9; KIRREL2; KIRREL3; KLF8; KLHL18; KLHL35.
TAL1 controls expression of KMT2E; KRAS; KTN1; LAMTOR2; LEF1; LIMA1; LIN28A; LINC02908; LINC03124; LIX1; LLGL2; LRP5; LRRC42; LRRC8C; LRRN1; LRRN2; LTBP1; LVRN; MACF1; MAF; MAP1A; MAP2; MAP7; MARCHF3; MARK1.
TAL1 controls expression of MBD6; MBNL2; MED13; MED27; MEF2C; MIR22HG; MKRN4P; MOAP1; MRPL11; MRPL58; MSI1; MUSK; MYCLP1; MYL6B; MYOCD; NAA15; NABP2; NAP1L1; NAT14; NAV3; NCKIPSD; NDP; NEB; NEUROD2; NEUROD6.
TAL1 controls expression of NHLH1; NHLH2; NKAIN3; NKD1; NPAS2; NPR2; NR2F6; NR6A1; NSD1; NSG2; NTF3; NUFIP2; NUMBL; NXPH3; NXPH4; OGT; OMA1; OMG; ONECUT1; ONECUT2; OPTC; OR10J1; OSM; PABPC5; PACRG.
TAL1 controls expression of PAK3; PBXIP1; PCDH1; PCDH12; PDCD10; PDE4B; PDGFB; PDIA6; PDLIM4; PHACTR3; PHEX; PHOX2B; PI15; PICALM; PIK3R1; PLCB1; PLPP3; PLXNA3; PMF1; PNMA1; POU4F1; PPP3CB; PRDM8; PRG4; PRKN.
TAL1 controls expression of PRMT3; PRMT6; PRMT8; PROK2; PTGR3; PXYLP1; PYY; PYY2; R3HDM1; RAB27A; RAB30; RADIL; RAG2; RASL11B; RBPJ; RCAN2; RCOR2; REPS2; RGS3; RHOBTB1; RHOH; RIOK3; RNF133; RNF182; RNF19A.
TAL1 controls expression of RORB; RP1L1; RRAS2; RTL9; RUNX1T1; S100A10; SAP30L; SCGN; SCN1B; SCN5A; SEL1L; SEL1L3; SELENOM; SEMA6D; SERPING1; SERPINI1; SERTAD4; SH3KBP1; SHOX2; SIM1; SIX6; SLC18A3; SLC24A3; SLC2A12; SLC9A9.
TAL1 controls expression of SLN; SMAD3; SMARCA1; SMTN; SND1; SOBP; SORBS1; SOX12; SOX5; SPATS1; SRPX2; SSH2; ST3GAL2; ST6GALNAC5; STAG1; STAG2; STARD13; STC2; STK3; STRN4; SULF1; SULT2A1; SWAP70; SYNPR; TAC1.
TAL1 controls expression of TAFA1; TC2N; TCF12; TFAP2D; TFAP4; TFDP2; TGFB3; TJAP1; TLK1; TMEM131L; TMEM59L; TMEM71; TMPRSS11F; TNFAIP8; TP53INP2; TP63; TPH2; TRIM3; TRIM37; TSKU; TSPAN13; TSPAN33; TTN; UBQLN4; UBXN10.
TAL1 controls expression of UPK2; VWA5B1; WDR81; WNT6; WNT9A; WWC1; YTHDC1; ZBTB18; ZBTB20; ZFP36L1; ZFPM2; ZMYND8; ZNF485; ZNF513; ZNF710.
TAL1 has its expression controlled by FOXO3; FOXO4; HNF1A; ITGAL; LEF1; LHX3; NR1H4; PAX2; PAX4; RELA; SOX9; SP1; SRY; STAT5A; STAT5B; TCF3; TFDP1; VSX1; ZBTB14; ZIC3.